microRNA set: Brwd1
Species: Mus musculus
Database: miEAA, NPInter mature

microRNAs (86):
mmu-miR-101a-3p, mmu-miR-101b-3p, mmu-miR-105, mmu-miR-106a-5p, mmu-miR-106b-3p, mmu-miR-125a-3p, mmu-miR-125b-2-3p, mmu-miR-130a-3p, mmu-miR-130b-3p, mmu-miR-130c, mmu-miR-132-3p, mmu-miR-145a-3p, mmu-miR-148a-3p, mmu-miR-148b-3p, mmu-miR-152-3p, mmu-miR-153-3p, mmu-miR-17-3p, mmu-miR-181a-5p, mmu-miR-181b-5p, mmu-miR-181c-5p, mmu-miR-181d-5p, mmu-miR-1896, mmu-miR-1933-3p, mmu-miR-194-5p, mmu-miR-199a-3p,
mmu-miR-199b-3p, mmu-miR-19a-3p, mmu-miR-19b-3p, mmu-miR-20a-3p, mmu-miR-20b-3p, mmu-miR-212-3p, mmu-miR-219a-2-3p, mmu-miR-224-5p, mmu-miR-23a-3p, mmu-miR-23b-3p, mmu-miR-26b-3p, mmu-miR-27a-3p, mmu-miR-27b-3p, mmu-miR-290a-3p, mmu-miR-291a-3p, mmu-miR-291b-3p, mmu-miR-292a-3p, mmu-miR-294-3p, mmu-miR-295-3p, mmu-miR-29a-3p, mmu-miR-301a-3p, mmu-miR-301b-3p, mmu-miR-302a-3p, mmu-miR-302b-3p, mmu-miR-302d-3p,
mmu-miR-335-3p, mmu-miR-338-3p, mmu-miR-340-3p, mmu-miR-350-3p, mmu-miR-351-5p, mmu-miR-376a-3p, mmu-miR-376b-3p, mmu-miR-376c-3p, mmu-miR-382-3p, mmu-miR-384-3p, mmu-miR-410-3p, mmu-miR-433-3p, mmu-miR-465a-3p, mmu-miR-465b-3p, mmu-miR-465c-3p, mmu-miR-466l-3p, mmu-miR-467a-3p, mmu-miR-467b-3p, mmu-miR-467c-5p, mmu-miR-467d-3p, mmu-miR-543-3p, mmu-miR-6341, mmu-miR-6367, mmu-miR-6389, mmu-miR-6394,
mmu-miR-654-3p, mmu-miR-669f-3p, mmu-miR-670-3p, mmu-miR-686, mmu-miR-691, mmu-miR-693-3p, mmu-miR-707, mmu-miR-721, mmu-miR-802-5p, mmu-miR-93-3p, mmu-miR-96-5p
